Gene set: protein targeting to peroxisome (GO:0006625)
Species: Caenorhabditis elegans
Database: WormEnrichr library Coexpression Predicted GO Biological Process 2018
Set type: genes predicted for the term from their co-expression with genes already linked to it

Genes (182):
R07B7.8, jmjc-1, fbp-1, glo-3, dve-1, cgt-1, end-1, K07E3.4, ppt-1, tmem-135, aco-1, cln-3.3, glo-1, cyp-35B1, apy-1, clp-4, C31H2.4, afmd-2, pbo-4, R11F4.1, nsy-1, zip-9, gst-42, ets-8, sma-9,
dao-3, daf-3, prx-11, cpt-6, nlp-31, F10D7.3, gem-4, D2021.4, pgp-10, atg-2, mecr-2, elt-7, psa-3, nuaf-3, Y105E8B.9, vglu-3, lgc-1, dif-1, D2063.1, aman-3, Y47G6A.5, hgo-1, prk-2, gcp-2.1, Y38F2AR.12,
C14B9.2, ech-4, dhp-1, cpt-5, kin-3, vang-1, bar-1, pgph-3, F22B8.7, crp-1, gana-1, sulp-8, gstk-1, mtp-18, dcar-1, F22F7.7, pgp-3, ftn-2, daf-22, Y32F6A.5, sma-4, npr-5, acox-1.1, sgk-1, gob-1,
asns-2, Y87G2A.2, col-78, cysl-1, prx-6, crn-6, skat-1, add-2, zmp-2, ver-3, epg-7, cysl-2, ugt-23, ZK550.6, asm-1, R04B3.2, cup-16, acdh-10, K05B2.4, dnj-7, cyp-35D1, cpt-3, R08F11.1, ttm-5, ctl-2,
F59F5.3, T03F6.3, upb-1, gpdh-2, prx-12, vhp-1, C17C3.1, nhr-28, gbh-2, gpx-1, ets-9, Y105C5B.8, prx-5, kmo-1, sor-3, dhs-28, mdt-15, lonp-2, sek-4, ZC190.4, maoc-1, nrf-5, elo-9, ctl-1, acox-1.6,
mgrn-1, snx-17, C33G3.4, cyp-35A5, F07A11.5, pyr-1, gbh-1, dpyd-1, acox-3, twk-25, zipt-2.1, pck-2, paf-2, fat-5, prx-13, acl-12, daf-12, kynu-1, cth-1, nipi-3, nekl-2, pha-4, ech-8, maa-1, gba-3,
prx-1, ttm-2, fat-3, cdf-2, pmk-3, sli-1, cyp-34A9, mocs-1, K08H2.5, swt-6, sdz-27, F22F7.2, nhr-69, F11F1.1, cpt-2, nas-5, ftn-1, decr-1.1, F42F12.4, cyp-33C7, B0395.3, F59B2.3, hacl-1, acdh-7, C17C3.3,
cst-1, R07B7.10, F13H8.11, pcp-5, lgmn-1, hpd-1, F25E2.3
